Organism: Homo sapiens
Source: GenCC gene-disease validity submissions

Genes (4):
- NEB (nebulin): supportive (autosomal dominant, Orphanet)
- ACTA1 (actin alpha 1, skeletal muscle): supportive (autosomal dominant, Orphanet)
- TPM3 (tropomyosin 3): supportive (autosomal dominant, Orphanet) PMID:18382475
- KLHL41 (kelch like family member 41): supportive (autosomal dominant, Orphanet) PMID:24268659

Disease: intermediate nemaline myopathy
Identifier: MONDO:0015736
